NDST3
Homo sapiens, miEAA, NPInter mature

microRNAs (3):
hsa-miR-196b-3p, hsa-miR-4458, hsa-miR-4500
